# Apolipoproteins C

Organism: Homo sapiens
Source: Harmonizome dataset dbGAP Gene-Trait Associations
Set type: trait
Association: gene-trait associations curated from genetic association studies
Measurement: genetic association by data aggregation from genome-wide association and other genetic association studies

disease cluster belonging to disease group metabolic (Genetic Association Database)

Genes (9):
MAGI2 MSRB3 ANO6 ASTN2 RNF141 FKBP1A C2orf69 USH2A GLDN
